TSH regulation of gene expression
Homo sapiens, Enrichr library BioPlanet 2019

Set type: genes taking part in a curated pathway
Resource: https://tripod.nih.gov/bioplanet/

Genes (97):
E2F1, IVL, MEF2C, PXDC1, PHLDB2, GFRA2, MYC, PFKFB4, SORD, NOTCH2, AGT, NRGN, EGR1, NOX4, TNK2, FOS, RGS16, PHLDB1, CYBA, PTPRF, ICAM1, ATP2A2, PPIC, KRT14, CPB1,
CAV1, EMP1, TANC2, MAP3K3, PDIA4, RGS2, CXCL14, HMGB1, LRRN3, KRT5, TNFAIP3, FAM110B, CYP1B1, S100A4, NFKBIE, HMGCR, NR4A3, THEMIS2, PRDX2, FNTB, TP53BP2, CLC, TTF1, TPO, NOTCH1,
VEGFB, SLC26A4, PAX8, NR4A1, SMG5, CALM2, STX11, PGF, PLK2, CXCL8, DOCK3, DUSP2, BCAR3, PDE2A, GADD45B, FH, PIK3R1, CKM, LIMS3, LORICRIN, ADCY3, CTTNBP2NL, CCL2, SLC5A5, SCHIP1,
SLC16A8, ADAMTS1, VEGFC, CKB, CSF1, TG, LYST, JUN, NOTCH3, PPP1R15A, ADM, PTGS2, TTF2, ARHGAP29, AHR, HES1, CAMKK2, ID1, VMP1, TIMP3, VEGFA, ACADM
